mitotic cell cycle
Drosophila melanogaster, FlyBase phenotype annotations (phenotypic class, or the anatomical structure affected)

Genes whose perturbation gives this phenotype (71):
- 14-3-3zeta (14-3-3zeta): 14-3-3ζ<P1188> (maternal effect) PMID:11682604
- abs (abstrakt): abs<14B> (heat sensitive) PMID:10607561
- ago (archipelago): ago<3> (somatic clone) PMID:11565033
- asp (abnormal spindle): asp<E3> PMID:9914377; asp<E3> PMID:11146659
- Axn (Axin): Axn<h> (somatic clone) PMID:12403704
- BubR1 (Bub1-related kinase): BubR1<k03113> PMID:11146659; BubR1<k03113> PMID:10402457; BubR1<k06109> PMID:10402457; 1 more
- Cdc27 (Cell division cycle 27): Cdc27<S092309>
- Cdk1 (Cyclin-dependent kinase 1): Cdk1<AF.hs> PMID:16107480
- Cdk7 (Cyclin-dependent kinase 7): Cdk7<nanos-D137R.bcd3'UTR> (anterior, embryonic stage) PMID:10747025; Cdk7<nanos-D137R.bcd3'UTR> (embryonic cycle 14) PMID:10747025
- cfo (centrosome fall off): cfo<1> (embryonic stage) PMID:11084336
- chb (chromosome bows): chb<v40> PMID:9480214; chb<S068607> (maternal effect) PMID:10747094; chb<v40> PMID:10899121; 8 more
- cmet (CENP-meta): cmet<Δ> PMID:10893249; cmet<1x1> PMID:10893249
- cnk (connector enhancer of ksr): cnk<sag32-3> PMID:10906455; cnk<sag13L> PMID:10906455
- cnn (centrosomin): cnn<HK21> PMID:11231128
- CycA (Cyclin A): CycA<3> PMID:8428595; CycA<C8LR1> PMID:12756185
- CycE (Cyclin E): CycE<hs.PR> (ectopic, heat sensitive) PMID:10207153
- dap (dacapo): dap<4> (ectopic) PMID:8980229
- Dhc64C (Dynein heavy chain 64C): Dhc64C<Lab-1> PMID:11231132; Dhc64C<6-8> (maternal effect) PMID:10444068; Dhc64C<6-6> (maternal effect) PMID:10444068
- dpa (disc proliferation abnormal): dpa<1> PMID:11290306
- dup (double parked): dup<a3> PMID:11676920; dup<a1> PMID:10898791; dup<a1> PMID:11676920; 1 more
- ebi (ebi): ebi<k16213> PMID:15454546
- eco (Establishment of cohesion): eco<1> PMID:14653991; eco<EY00297> PMID:14653991
- fbl (fumble): fbl<2> PMID:11238410; fbl<3> PMID:11238410
- ff3 (ff3): ff3<ff3> PMID:12942778
- fzy (fizzy): fzy<1> (ventral) PMID:10613895; fzy<3> PMID:11352929
- glu (gluon): glu<k06821a> PMID:11267866; glu<k06821a>
- gnu (giant nuclei): gnu<305> (cleavage stage, maternal effect)
- grp (grapes): grp<06034> (embryonic stage) PMID:10469601
- gwl (greatwall): gwl<unspecified> (third instar larval stage) PMID:14970188; gwl<716> (third instar larval stage) PMID:14970188
- Hira (hira): Hira<185b> (maternal effect) PMID:10837127
- ida (imaginal discs arrested): ida<Δ107> PMID:11870214; ida<D14> PMID:11870214
- Klp61F (Kinesin-like protein at 61F): Klp61F<07012> PMID:15367580
- l(3)82Fa (lethal (3) 82Fa): l(3)82Fa<2>; l(3)82Fa<1>; l(3)82Fa<4>; 1 more
- mgr (merry-go-round): mgr<unspecified> PMID:9914377
- Mps1 (Monopolar spindle 1): Mps1<PL00781> (germline clone) PMID:15556864
- mr (morula): mr<5> (germline clone) PMID:9342047; mr<5> (larval stage, somatic clone) PMID:9342047; mr<2> (embryonic stage) PMID:9342047; 1 more
- msps (mini spindles): msps<P> PMID:10477755
- mus304 (mutagen-sensitive 304): mus304<unspecified> PMID:10733527
- Myb (Myb oncogene-like): Myb<MH107> PMID:12032301; Myb<2> PMID:11807028
- N (Notch): N<int.hs> (conditional ts) PMID:11257224; N<55e11> (somatic clone) PMID:11390359; N<X81K1> (somatic clone) PMID:11390359
- ncd (non-claret disjunctional): ncd<1> PMID:10637305
- Orc2 (Origin recognition complex subunit 2): Orc2<1> PMID:11290306; Orc2<unspecified> PMID:11290306
- Orc5 (Origin recognition complex subunit 5): Orc5<unspecified> PMID:11290306; Orc5<1> PMID:11290306
- PCNA (Proliferating cell nuclear antigen): PCNA<02448> PMID:11290306
- pins (partner of inscuteable): pins<P62> PMID:10693757; pins<P89> PMID:10693757
- pnt (pointed): pnt<Δ88> (somatic clone) PMID:12447387
- polo (polo): polo<S025604> PMID:11352929; polo<1> PMID:11352929; polo<S132408> PMID:11352929; 1 more
- Raf (Raf oncogene): Raf<6> PMID:3926563; Raf<5> PMID:3926563; Raf<7> (rescuable maternal effect) PMID:3926563
- robl (roadblock): robl<Z> PMID:10402468
- rux (roughex): rux<hs.PT> PMID:12015119; rux<3> PMID:11231149; rux<GMR.PT> PMID:11027291
- S6k (Ribosomal protein S6 kinase): S6k<l-1> (somatic clone) PMID:10497130
- san (separation anxiety): san<KG04816> PMID:14653991; san<1> PMID:14653991
- shtd (shattered): shtd<1>
- skd (skuld): skd<L7062> PMID:15454546
- Slbp (Stem-loop binding protein): Slbp<10> PMID:11157774
- slmb (supernumerary limbs): slmb<crd>; slmb<crd> PMID:10996795
- sls (sallimus): sls<g65> PMID:11062264; sls<e4> PMID:11062264; sls<110ry-> PMID:11062264; 1 more
- Sse (Separase): Sse<unspecified> PMID:14653991
- stg (string): stg<unspecified> (embryonic stage); stg<01235> PMID:15454546; stg<hs.PE2> (ectopic) PMID:9441685
- su(f) (suppressor of forked): su(f)<8> (conditional ts) PMID:10354470
- Syx13 (Syntaxin 13): Syx13<ff16> PMID:11732848
- tacc (transforming acidic coiled-coil protein): tacc<1> PMID:10637228
- thr (three rows): thr<unspecified> (embryonic stage)
- Top1 (Topoisomerase 1): Top1<hs.2> (embryonic stage 4) PMID:10885744
- trbl (tribbles): trbl<EP3519> PMID:10837248
- tsh (teashirt): tsh<A3-2-66>; tsh<NG1>
- twr (twisted bristles roughened eye): twr<05614> PMID:15454546
- tws (twins): tws<v158> PMID:14582390; tws<v158> PMID:11094746
- Wee1 (Wee1 kinase): Wee1<ES1> PMID:15589158
- wisp (wispy): wisp<11-600> PMID:10747060; wisp<14-1299> PMID:10747060; wisp<12-3147> PMID:10747060
- Xpd (Xeroderma pigmentosum D): Xpd<hs.PR> (heat sensitive) PMID:12853965
